# EEC syndrome

Organism: Danio rerio
Source: Alliance of Genome Resources disease annotations
Evidence codes: IEA electronic annotation

A syndrome characterized by ectrodactyly, ectodermal dysplasia, and orofacial clefts (cleft lip-palate).

Associated genes (3):
- arhgap29a (Rho GTPase activating protein 29a): implicated via orthology, IEA based on Arhgap29 (Mmu)
- arhgap29b (Rho GTPase activating protein 29b): implicated via orthology, IEA based on Arhgap29 (Mmu)
- tp63 (tumor protein p63): implicated via orthology, IEA based on TP63 (Hsa)

Identifier: DOID:0060782
Synonyms: cleft lip-cleft palate-lobster claw deformity syndrome; ectrodactyly-cleft lip/palate syndrome; ectrodactyly, ectodermal dysplasia, and cleft lip-palate syndrome; ectrodactyly-ectodermal dysplasia-clefting (EEC) syndrome; ectrodactyly-ectodermal dysplasia-clefting syndrome; Rudiger syndrome 1
Parent terms: is a autosomal dominant disease; is a ectodermal dysplasia; is a syndrome; is a cleft palate; is a cleft lip
Child terms with annotated genes: ectrodactyly, ectodermal dysplasia, and cleft lip-palate syndrome 3 (1)
